GO term: D-amino-acid dehydrogenase activity
Species: Sus scrofa
Database: Gene Ontology annotations
Description: Catalysis of the reaction: a D-alpha-amino acid + a quinone + H2O = a 2-oxocarboxylate + a quinol + NH4+.
Identifier: GO:0008718
Synonyms: D-amino-acid:(acceptor) oxidoreductase (deaminating); D-amino-acid:acceptor oxidoreductase (deaminating)
Parent terms: is a oxidoreductase activity, acting on the CH-NH2 group of donors
Aspect: molecular function
Evidence codes: IEA electronic annotation

Genes annotated directly (1):
- DAO (D-amino acid oxidase): enables, IEA
